Organism: Homo sapiens
Source: miEAA, GO Annotations indirect mature

microRNAs (1410):
hsa-let-7a-3p, hsa-let-7a-5p, hsa-let-7b-3p, hsa-let-7b-5p, hsa-let-7c-5p, hsa-let-7d-5p, hsa-let-7e-5p, hsa-let-7f-1-3p, hsa-let-7f-2-3p, hsa-let-7f-5p, hsa-let-7g-5p, hsa-let-7i-5p, hsa-miR-1-3p, hsa-miR-1-5p, hsa-miR-100-3p, hsa-miR-100-5p, hsa-miR-101-3p, hsa-miR-103a-3p, hsa-miR-103b, hsa-miR-105-5p, hsa-miR-106a-3p, hsa-miR-106a-5p, hsa-miR-106b-3p, hsa-miR-106b-5p, hsa-miR-107,
hsa-miR-10a-5p, hsa-miR-10b-3p, hsa-miR-10b-5p, hsa-miR-1178-3p, hsa-miR-1178-5p, hsa-miR-1179, hsa-miR-1182, hsa-miR-1185-1-3p, hsa-miR-1185-2-3p, hsa-miR-1185-5p, hsa-miR-1193, hsa-miR-1197, hsa-miR-1199-3p, hsa-miR-1199-5p, hsa-miR-1200, hsa-miR-1206, hsa-miR-1207-5p, hsa-miR-122-3p, hsa-miR-122-5p, hsa-miR-1224-5p, hsa-miR-1225-3p, hsa-miR-1226-3p, hsa-miR-1227-3p, hsa-miR-1228-3p, hsa-miR-1229-3p,
hsa-miR-122b-3p, hsa-miR-122b-5p, hsa-miR-1233-3p, hsa-miR-1233-5p, hsa-miR-1234-3p, hsa-miR-1236-3p, hsa-miR-1237-3p, hsa-miR-1237-5p, hsa-miR-124-3p, hsa-miR-1243, hsa-miR-1245b-3p, hsa-miR-1248, hsa-miR-1249-5p, hsa-miR-1251-3p, hsa-miR-1252-5p, hsa-miR-1253, hsa-miR-1255a, hsa-miR-1255b-5p, hsa-miR-1256, hsa-miR-1257, hsa-miR-125a-3p, hsa-miR-125a-5p, hsa-miR-125b-5p, hsa-miR-126-3p, hsa-miR-126-5p,
hsa-miR-1260a, hsa-miR-1260b, hsa-miR-1263, hsa-miR-1265, hsa-miR-1266-3p, hsa-miR-1267, hsa-miR-1271-3p, hsa-miR-1271-5p, hsa-miR-1272, hsa-miR-1273h-5p, hsa-miR-1275, hsa-miR-1276, hsa-miR-1277-5p, hsa-miR-128-1-5p, hsa-miR-128-3p, hsa-miR-1281, hsa-miR-1284, hsa-miR-1288-3p, hsa-miR-1288-5p, hsa-miR-129-2-3p, hsa-miR-129-5p, hsa-miR-1293, hsa-miR-1294, hsa-miR-1296-5p, hsa-miR-1297,
hsa-miR-1298-3p, hsa-miR-1298-5p, hsa-miR-1299, hsa-miR-1303, hsa-miR-1304-3p, hsa-miR-1304-5p, hsa-miR-1306-3p, hsa-miR-1307-3p, hsa-miR-130a-3p, hsa-miR-130b-3p, hsa-miR-130b-5p, hsa-miR-132-3p, hsa-miR-1321, hsa-miR-1323, hsa-miR-1324, hsa-miR-133a-3p, hsa-miR-133b, hsa-miR-134-5p, hsa-miR-1343-5p, hsa-miR-135a-5p, hsa-miR-135b-3p, hsa-miR-135b-5p, hsa-miR-137-3p, hsa-miR-138-1-3p, hsa-miR-138-2-3p,
hsa-miR-138-5p, hsa-miR-139-3p, hsa-miR-140-3p, hsa-miR-140-5p, hsa-miR-141-3p, hsa-miR-142-3p, hsa-miR-142-5p, hsa-miR-143-3p, hsa-miR-144-3p, hsa-miR-144-5p, hsa-miR-145-3p, hsa-miR-145-5p, hsa-miR-1468-3p, hsa-miR-146a-3p, hsa-miR-146a-5p, hsa-miR-146b-5p, hsa-miR-1471, hsa-miR-147a, hsa-miR-148a-3p, hsa-miR-148a-5p, hsa-miR-148b-3p, hsa-miR-149-3p, hsa-miR-149-5p, hsa-miR-150-5p, hsa-miR-151a-3p,
hsa-miR-151a-5p, hsa-miR-152-3p, hsa-miR-153-3p, hsa-miR-1537-5p, hsa-miR-154-5p, hsa-miR-155-3p, hsa-miR-155-5p, hsa-miR-15a-5p, hsa-miR-15b-3p, hsa-miR-15b-5p, hsa-miR-16-1-3p, hsa-miR-16-2-3p, hsa-miR-16-5p, hsa-miR-17-5p, hsa-miR-181a-5p, hsa-miR-181b-2-3p, hsa-miR-181b-3p, hsa-miR-181b-5p, hsa-miR-181c-5p, hsa-miR-181d-5p, hsa-miR-182-5p, hsa-miR-1825, hsa-miR-1827, hsa-miR-183-3p, hsa-miR-183-5p,
hsa-miR-184, hsa-miR-185-3p, hsa-miR-185-5p, hsa-miR-186-3p, hsa-miR-186-5p, hsa-miR-187-5p, hsa-miR-188-3p, hsa-miR-18a-3p, hsa-miR-18a-5p, hsa-miR-18b-5p, hsa-miR-1908-5p, hsa-miR-1909-3p, hsa-miR-1909-5p, hsa-miR-190a-3p, hsa-miR-190a-5p, hsa-miR-191-5p, hsa-miR-1910-3p, hsa-miR-1910-5p, hsa-miR-1911-3p, hsa-miR-1914-3p, hsa-miR-1915-3p, hsa-miR-1915-5p, hsa-miR-192-3p, hsa-miR-192-5p, hsa-miR-193a-3p,
hsa-miR-193b-3p, hsa-miR-194-3p, hsa-miR-194-5p, hsa-miR-195-3p, hsa-miR-195-5p, hsa-miR-196a-3p, hsa-miR-196a-5p, hsa-miR-196b-5p, hsa-miR-197-3p, hsa-miR-1972, hsa-miR-1976, hsa-miR-198, hsa-miR-199a-3p, hsa-miR-199a-5p, hsa-miR-199b-3p, hsa-miR-199b-5p, hsa-miR-19a-3p, hsa-miR-19b-1-5p, hsa-miR-19b-2-5p, hsa-miR-19b-3p, hsa-miR-200a-3p, hsa-miR-200b-3p, hsa-miR-200c-3p, hsa-miR-200c-5p, hsa-miR-202-3p,
hsa-miR-203a-3p, hsa-miR-203a-5p, hsa-miR-203b-3p, hsa-miR-204-3p, hsa-miR-205-3p, hsa-miR-205-5p, hsa-miR-2054, hsa-miR-206, hsa-miR-208a-3p, hsa-miR-208b-3p, hsa-miR-20a-3p, hsa-miR-20a-5p, hsa-miR-20b-3p, hsa-miR-20b-5p, hsa-miR-21-3p, hsa-miR-21-5p, hsa-miR-210-3p, hsa-miR-211-3p, hsa-miR-211-5p, hsa-miR-2110, hsa-miR-2113, hsa-miR-2114-3p, hsa-miR-2115-3p, hsa-miR-2115-5p, hsa-miR-2116-3p,
hsa-miR-212-3p, hsa-miR-212-5p, hsa-miR-214-3p, hsa-miR-214-5p, hsa-miR-215-3p, hsa-miR-215-5p, hsa-miR-216a-5p, hsa-miR-216b-3p, hsa-miR-216b-5p, hsa-miR-217-5p, hsa-miR-218-5p, hsa-miR-219a-2-3p, hsa-miR-219b-3p, hsa-miR-219b-5p, hsa-miR-22-3p, hsa-miR-221-3p, hsa-miR-221-5p, hsa-miR-222-3p, hsa-miR-222-5p, hsa-miR-223-3p, hsa-miR-223-5p, hsa-miR-224-3p, hsa-miR-224-5p, hsa-miR-2277-3p, hsa-miR-2278,
hsa-miR-2355-5p, hsa-miR-2392, hsa-miR-23a-3p, hsa-miR-23b-3p, hsa-miR-24-3p, hsa-miR-2467-3p, hsa-miR-25-3p, hsa-miR-25-5p, hsa-miR-2681-5p, hsa-miR-2682-3p, hsa-miR-2682-5p, hsa-miR-26a-1-3p, hsa-miR-26a-5p, hsa-miR-26b-5p, hsa-miR-27a-3p, hsa-miR-27b-3p, hsa-miR-28-5p, hsa-miR-2861, hsa-miR-2909, hsa-miR-298, hsa-miR-299-5p, hsa-miR-29a-3p, hsa-miR-29a-5p, hsa-miR-29b-1-5p, hsa-miR-29b-3p,
hsa-miR-29c-3p, hsa-miR-300, hsa-miR-301a-3p, hsa-miR-301a-5p, hsa-miR-301b-3p, hsa-miR-301b-5p, hsa-miR-302a-3p, hsa-miR-302a-5p, hsa-miR-302b-3p, hsa-miR-302b-5p, hsa-miR-302c-3p, hsa-miR-302c-5p, hsa-miR-302d-3p, hsa-miR-302d-5p, hsa-miR-302e, hsa-miR-302f, hsa-miR-3064-3p, hsa-miR-3074-5p, hsa-miR-30a-3p, hsa-miR-30a-5p, hsa-miR-30b-3p, hsa-miR-30b-5p, hsa-miR-30c-2-3p, hsa-miR-30c-5p, hsa-miR-30d-3p,
hsa-miR-30d-5p, hsa-miR-30e-3p, hsa-miR-30e-5p, hsa-miR-31-5p, hsa-miR-3117-3p, hsa-miR-3118, hsa-miR-3119, hsa-miR-3120-3p, hsa-miR-3120-5p, hsa-miR-3121-3p, hsa-miR-3123, hsa-miR-3125, hsa-miR-3126-5p, hsa-miR-3128, hsa-miR-3129-3p, hsa-miR-3129-5p, hsa-miR-3130-5p, hsa-miR-3133, hsa-miR-3134, hsa-miR-3135a, hsa-miR-3135b, hsa-miR-3137, hsa-miR-3138, hsa-miR-3139, hsa-miR-3140-3p,
hsa-miR-3147, hsa-miR-3148, hsa-miR-3150a-3p, hsa-miR-3150b-3p, hsa-miR-3152-3p, hsa-miR-3153, hsa-miR-3156-3p, hsa-miR-3156-5p, hsa-miR-3157-5p, hsa-miR-3158-3p, hsa-miR-3158-5p, hsa-miR-3159, hsa-miR-3160-3p, hsa-miR-3161, hsa-miR-3163, hsa-miR-3164, hsa-miR-3169, hsa-miR-3170, hsa-miR-3173-3p, hsa-miR-3175, hsa-miR-3177-5p, hsa-miR-3179, hsa-miR-3180, hsa-miR-3180-3p, hsa-miR-3184-5p,
hsa-miR-3187-3p, hsa-miR-3189-3p, hsa-miR-3189-5p, hsa-miR-3190-3p, hsa-miR-3191-5p, hsa-miR-3194-3p, hsa-miR-3196, hsa-miR-3199, hsa-miR-32-3p, hsa-miR-32-5p, hsa-miR-3200-5p, hsa-miR-3202, hsa-miR-320a-3p, hsa-miR-320b, hsa-miR-323a-3p, hsa-miR-323a-5p, hsa-miR-323b-3p, hsa-miR-324-3p, hsa-miR-324-5p, hsa-miR-326, hsa-miR-328-5p, hsa-miR-329-3p, hsa-miR-329-5p, hsa-miR-330-3p, hsa-miR-330-5p,
hsa-miR-331-3p, hsa-miR-331-5p, hsa-miR-335-3p, hsa-miR-335-5p, hsa-miR-338-3p, hsa-miR-339-5p, hsa-miR-33a-3p, hsa-miR-33a-5p, hsa-miR-33b-3p, hsa-miR-33b-5p, hsa-miR-340-3p, hsa-miR-340-5p, hsa-miR-342-3p, hsa-miR-342-5p, hsa-miR-345-3p, hsa-miR-345-5p, hsa-miR-34a-3p, hsa-miR-34a-5p, hsa-miR-34b-3p, hsa-miR-34b-5p, hsa-miR-34c-3p, hsa-miR-34c-5p, hsa-miR-3529-5p, hsa-miR-3605-3p, hsa-miR-3605-5p,
hsa-miR-3606-3p, hsa-miR-3609, hsa-miR-361-5p, hsa-miR-3611, hsa-miR-3612, hsa-miR-3613-3p, hsa-miR-3613-5p, hsa-miR-3614-3p, hsa-miR-3614-5p, hsa-miR-3616-3p, hsa-miR-3616-5p, hsa-miR-3617-5p, hsa-miR-3619-5p, hsa-miR-362-3p, hsa-miR-362-5p, hsa-miR-3620-3p, hsa-miR-3622b-5p, hsa-miR-363-3p, hsa-miR-3648, hsa-miR-3652, hsa-miR-3658, hsa-miR-3659, hsa-miR-365a-3p, hsa-miR-365a-5p, hsa-miR-365b-3p,
hsa-miR-365b-5p, hsa-miR-3660, hsa-miR-3661, hsa-miR-3663-3p, hsa-miR-3663-5p, hsa-miR-3665, hsa-miR-3666, hsa-miR-3667-3p, hsa-miR-3668, hsa-miR-367-3p, hsa-miR-367-5p, hsa-miR-3671, hsa-miR-3672, hsa-miR-3678-3p, hsa-miR-3679-3p, hsa-miR-3679-5p, hsa-miR-3680-3p, hsa-miR-3685, hsa-miR-3686, hsa-miR-3688-5p, hsa-miR-3689a-3p, hsa-miR-3689b-3p, hsa-miR-3689c, hsa-miR-3689d, hsa-miR-369-3p,
hsa-miR-3691-3p, hsa-miR-3692-3p, hsa-miR-3692-5p, hsa-miR-370-3p, hsa-miR-3714, hsa-miR-371a-3p, hsa-miR-371a-5p, hsa-miR-371b-5p, hsa-miR-372-3p, hsa-miR-372-5p, hsa-miR-373-3p, hsa-miR-373-5p, hsa-miR-374a-5p, hsa-miR-374b-5p, hsa-miR-374c-3p, hsa-miR-375-3p, hsa-miR-376a-3p, hsa-miR-376b-3p, hsa-miR-377-3p, hsa-miR-377-5p, hsa-miR-378a-3p, hsa-miR-378a-5p, hsa-miR-378j, hsa-miR-379-5p, hsa-miR-380-5p,
hsa-miR-381-3p, hsa-miR-382-5p, hsa-miR-383-3p, hsa-miR-383-5p, hsa-miR-384, hsa-miR-3907, hsa-miR-3908, hsa-miR-3910, hsa-miR-3911, hsa-miR-3912-5p, hsa-miR-3915, hsa-miR-3916, hsa-miR-3919, hsa-miR-3921, hsa-miR-3922-5p, hsa-miR-3925-3p, hsa-miR-3925-5p, hsa-miR-3927-3p, hsa-miR-3928-3p, hsa-miR-3929, hsa-miR-3934-5p, hsa-miR-3935, hsa-miR-3937, hsa-miR-3940-5p, hsa-miR-3941,
hsa-miR-3973, hsa-miR-3976, hsa-miR-410-3p, hsa-miR-411-5p, hsa-miR-423-3p, hsa-miR-423-5p, hsa-miR-424-5p, hsa-miR-425-5p, hsa-miR-4254, hsa-miR-4255, hsa-miR-4256, hsa-miR-4257, hsa-miR-4260, hsa-miR-4261, hsa-miR-4264, hsa-miR-4265, hsa-miR-4266, hsa-miR-4267, hsa-miR-4268, hsa-miR-4270, hsa-miR-4271, hsa-miR-4272, hsa-miR-4275, hsa-miR-4276, hsa-miR-4279,
hsa-miR-4280, hsa-miR-4281, hsa-miR-4282, hsa-miR-4283, hsa-miR-4284, hsa-miR-4287, hsa-miR-4289, hsa-miR-429, hsa-miR-4290, hsa-miR-4291, hsa-miR-4295, hsa-miR-4296, hsa-miR-4297, hsa-miR-4302, hsa-miR-4303, hsa-miR-4306, hsa-miR-431-5p, hsa-miR-4310, hsa-miR-4311, hsa-miR-4314, hsa-miR-4316, hsa-miR-4319, hsa-miR-432-3p, hsa-miR-4322, hsa-miR-4323,
hsa-miR-4325, hsa-miR-4326, hsa-miR-4328, hsa-miR-4329, hsa-miR-4418, hsa-miR-4420, hsa-miR-4422, hsa-miR-4423-5p, hsa-miR-4425, hsa-miR-4426, hsa-miR-4428, hsa-miR-4430, hsa-miR-4432, hsa-miR-4434, hsa-miR-4435, hsa-miR-4436a, hsa-miR-4436b-3p, hsa-miR-4438, hsa-miR-4441, hsa-miR-4443, hsa-miR-4446-3p, hsa-miR-4447, hsa-miR-4451, hsa-miR-4453, hsa-miR-4455,
hsa-miR-4457, hsa-miR-4458, hsa-miR-4463, hsa-miR-4464, hsa-miR-4465, hsa-miR-4468, hsa-miR-4472, hsa-miR-4473, hsa-miR-4477a, hsa-miR-4478, hsa-miR-4479, hsa-miR-448, hsa-miR-4480, hsa-miR-4482-5p, hsa-miR-4483, hsa-miR-4487, hsa-miR-4488, hsa-miR-4491, hsa-miR-4492, hsa-miR-4495, hsa-miR-4496, hsa-miR-4498, hsa-miR-449a, hsa-miR-449b-3p, hsa-miR-449b-5p,
hsa-miR-449c-5p, hsa-miR-4500, hsa-miR-4501, hsa-miR-4502, hsa-miR-4503, hsa-miR-4504, hsa-miR-4505, hsa-miR-450a-2-3p, hsa-miR-450b-3p, hsa-miR-4510, hsa-miR-4511, hsa-miR-4514, hsa-miR-4516, hsa-miR-4519, hsa-miR-451a, hsa-miR-451b, hsa-miR-452-3p, hsa-miR-452-5p, hsa-miR-4521, hsa-miR-4524a-3p, hsa-miR-4524a-5p, hsa-miR-4524b-3p, hsa-miR-4524b-5p, hsa-miR-4525, hsa-miR-4526,
hsa-miR-4527, hsa-miR-4529-5p, hsa-miR-4530, hsa-miR-4531, hsa-miR-4533, hsa-miR-4534, hsa-miR-4536-5p, hsa-miR-4537, hsa-miR-4538, hsa-miR-454-3p, hsa-miR-455-3p, hsa-miR-455-5p, hsa-miR-4632-5p, hsa-miR-4633-3p, hsa-miR-4635, hsa-miR-4638-5p, hsa-miR-4640-5p, hsa-miR-4642, hsa-miR-4643, hsa-miR-4644, hsa-miR-4645-3p, hsa-miR-4645-5p, hsa-miR-4646-5p, hsa-miR-4647, hsa-miR-4648,
hsa-miR-4649-3p, hsa-miR-4650-3p, hsa-miR-4651, hsa-miR-4652-3p, hsa-miR-4653-3p, hsa-miR-4653-5p, hsa-miR-4654, hsa-miR-4657, hsa-miR-4658, hsa-miR-4659a-3p, hsa-miR-4659b-3p, hsa-miR-466, hsa-miR-4662b, hsa-miR-4664-5p, hsa-miR-4665-5p, hsa-miR-4666a-3p, hsa-miR-4666a-5p, hsa-miR-4667-5p, hsa-miR-4668-3p, hsa-miR-4668-5p, hsa-miR-4671-3p, hsa-miR-4672, hsa-miR-4673, hsa-miR-4676-3p, hsa-miR-4677-3p,
hsa-miR-4679, hsa-miR-4680-3p, hsa-miR-4680-5p, hsa-miR-4681, hsa-miR-4682, hsa-miR-4685-3p, hsa-miR-4685-5p, hsa-miR-4686, hsa-miR-4688, hsa-miR-4689, hsa-miR-4690-3p, hsa-miR-4691-3p, hsa-miR-4691-5p, hsa-miR-4692, hsa-miR-4693-3p, hsa-miR-4694-3p, hsa-miR-4695-3p, hsa-miR-4695-5p, hsa-miR-4696, hsa-miR-4697-3p, hsa-miR-4697-5p, hsa-miR-4699-3p, hsa-miR-4700-3p, hsa-miR-4700-5p, hsa-miR-4701-5p,
hsa-miR-4705, hsa-miR-4708-5p, hsa-miR-4709-3p, hsa-miR-4711-5p, hsa-miR-4712-5p, hsa-miR-4713-5p, hsa-miR-4714-5p, hsa-miR-4715-3p, hsa-miR-4715-5p, hsa-miR-4716-3p, hsa-miR-4716-5p, hsa-miR-4717-3p, hsa-miR-4717-5p, hsa-miR-4718, hsa-miR-4719, hsa-miR-4720-3p, hsa-miR-4720-5p, hsa-miR-4721, hsa-miR-4722-3p, hsa-miR-4722-5p, hsa-miR-4723-5p, hsa-miR-4724-5p, hsa-miR-4725-3p, hsa-miR-4726-3p, hsa-miR-4726-5p,
hsa-miR-4728-5p, hsa-miR-4729, hsa-miR-4731-5p, hsa-miR-4732-3p, hsa-miR-4732-5p, hsa-miR-4733-3p, hsa-miR-4735-3p, hsa-miR-4736, hsa-miR-4739, hsa-miR-4740-3p, hsa-miR-4742-5p, hsa-miR-4743-3p, hsa-miR-4746-3p, hsa-miR-4747-5p, hsa-miR-4748, hsa-miR-4750-3p, hsa-miR-4752, hsa-miR-4753-3p, hsa-miR-4753-5p, hsa-miR-4755-3p, hsa-miR-4756-3p, hsa-miR-4756-5p, hsa-miR-4758-3p, hsa-miR-4759, hsa-miR-4760-3p,
hsa-miR-4761-3p, hsa-miR-4761-5p, hsa-miR-4762-5p, hsa-miR-4763-3p, hsa-miR-4763-5p, hsa-miR-4764-5p, hsa-miR-4768-3p, hsa-miR-4768-5p, hsa-miR-4769-5p, hsa-miR-4770, hsa-miR-4772-3p, hsa-miR-4772-5p, hsa-miR-4773, hsa-miR-4775, hsa-miR-4778-3p, hsa-miR-4778-5p, hsa-miR-4779, hsa-miR-4781-3p, hsa-miR-4782-5p, hsa-miR-4784, hsa-miR-4786-5p, hsa-miR-4789-3p, hsa-miR-4789-5p, hsa-miR-4790-5p, hsa-miR-4793-3p,
hsa-miR-4795-5p, hsa-miR-4796-3p, hsa-miR-4796-5p, hsa-miR-4797-5p, hsa-miR-4799-3p, hsa-miR-4803, hsa-miR-4804-3p, hsa-miR-483-3p, hsa-miR-483-5p, hsa-miR-484, hsa-miR-485-5p, hsa-miR-486-3p, hsa-miR-486-5p, hsa-miR-487b-3p, hsa-miR-488-5p, hsa-miR-490-3p, hsa-miR-490-5p, hsa-miR-491-3p, hsa-miR-491-5p, hsa-miR-492, hsa-miR-493-5p, hsa-miR-494-3p, hsa-miR-496, hsa-miR-497-5p, hsa-miR-498-5p,
hsa-miR-4999-5p, hsa-miR-499a-5p, hsa-miR-5000-3p, hsa-miR-5001-5p, hsa-miR-5003-3p, hsa-miR-5007-3p, hsa-miR-5008-5p, hsa-miR-5009-3p, hsa-miR-500a-5p, hsa-miR-500b-3p, hsa-miR-500b-5p, hsa-miR-501-3p, hsa-miR-501-5p, hsa-miR-5010-3p, hsa-miR-5010-5p, hsa-miR-5011-5p, hsa-miR-502-3p, hsa-miR-503-5p, hsa-miR-504-3p, hsa-miR-504-5p, hsa-miR-505-3p, hsa-miR-505-5p, hsa-miR-506-3p, hsa-miR-506-5p, hsa-miR-508-5p,
hsa-miR-5087, hsa-miR-5088-3p, hsa-miR-5088-5p, hsa-miR-5089-5p, hsa-miR-509-3-5p, hsa-miR-509-5p, hsa-miR-5091, hsa-miR-5093, hsa-miR-5094, hsa-miR-510-3p, hsa-miR-510-5p, hsa-miR-511-3p, hsa-miR-512-5p, hsa-miR-513a-3p, hsa-miR-513a-5p, hsa-miR-513b-3p, hsa-miR-513c-3p, hsa-miR-513c-5p, hsa-miR-514a-5p, hsa-miR-514b-5p, hsa-miR-515-3p, hsa-miR-515-5p, hsa-miR-516a-5p, hsa-miR-516b-5p, hsa-miR-5186,
hsa-miR-5187-5p, hsa-miR-518a-3p, hsa-miR-518b, hsa-miR-518c-3p, hsa-miR-518c-5p, hsa-miR-518d-3p, hsa-miR-518f-3p, hsa-miR-5190, hsa-miR-5191, hsa-miR-5192, hsa-miR-5194, hsa-miR-5195-3p, hsa-miR-5196-5p, hsa-miR-5197-3p, hsa-miR-5197-5p, hsa-miR-519a-3p, hsa-miR-519b-3p, hsa-miR-519c-3p, hsa-miR-519d-3p, hsa-miR-519e-3p, hsa-miR-519e-5p, hsa-miR-520a-3p, hsa-miR-520b-3p, hsa-miR-520c-3p, hsa-miR-520d-3p,
hsa-miR-520d-5p, hsa-miR-520e-3p, hsa-miR-520f-3p, hsa-miR-520h, hsa-miR-522-3p, hsa-miR-524-5p, hsa-miR-526b-3p, hsa-miR-532-3p, hsa-miR-539-5p, hsa-miR-541-5p, hsa-miR-542-3p, hsa-miR-544b, hsa-miR-545-3p, hsa-miR-545-5p, hsa-miR-548a-5p, hsa-miR-548ab, hsa-miR-548ac, hsa-miR-548ad-5p, hsa-miR-548ae-3p, hsa-miR-548ae-5p, hsa-miR-548ag, hsa-miR-548ah-3p, hsa-miR-548ah-5p, hsa-miR-548ai, hsa-miR-548aj-3p,
hsa-miR-548aj-5p, hsa-miR-548ak, hsa-miR-548am-3p, hsa-miR-548am-5p, hsa-miR-548an, hsa-miR-548ap-5p, hsa-miR-548aq-3p, hsa-miR-548aq-5p, hsa-miR-548ar-5p, hsa-miR-548as-3p, hsa-miR-548as-5p, hsa-miR-548au-3p, hsa-miR-548au-5p, hsa-miR-548av-3p, hsa-miR-548av-5p, hsa-miR-548aw, hsa-miR-548ay-5p, hsa-miR-548az-5p, hsa-miR-548b-3p, hsa-miR-548b-5p, hsa-miR-548ba, hsa-miR-548bb-3p, hsa-miR-548bb-5p, hsa-miR-548c-3p, hsa-miR-548c-5p,
hsa-miR-548d-3p, hsa-miR-548d-5p, hsa-miR-548e-3p, hsa-miR-548f-5p, hsa-miR-548g-3p, hsa-miR-548g-5p, hsa-miR-548h-3p, hsa-miR-548h-5p, hsa-miR-548i, hsa-miR-548j-3p, hsa-miR-548j-5p, hsa-miR-548k, hsa-miR-548m, hsa-miR-548n, hsa-miR-548o-3p, hsa-miR-548o-5p, hsa-miR-548p, hsa-miR-548s, hsa-miR-548t-5p, hsa-miR-548v, hsa-miR-548w, hsa-miR-548x-3p, hsa-miR-548x-5p, hsa-miR-548y, hsa-miR-548z,
hsa-miR-549a-3p, hsa-miR-550a-3-5p, hsa-miR-550a-5p, hsa-miR-550b-2-5p, hsa-miR-551b-5p, hsa-miR-556-3p, hsa-miR-556-5p, hsa-miR-5571-3p, hsa-miR-5571-5p, hsa-miR-5572, hsa-miR-5579-3p, hsa-miR-558, hsa-miR-5580-5p, hsa-miR-5581-3p, hsa-miR-5581-5p, hsa-miR-5582-5p, hsa-miR-5583-3p, hsa-miR-5583-5p, hsa-miR-5584-3p, hsa-miR-5584-5p, hsa-miR-5587-5p, hsa-miR-5588-5p, hsa-miR-5589-3p, hsa-miR-5589-5p, hsa-miR-559,
hsa-miR-5590-3p, hsa-miR-5591-3p, hsa-miR-561-3p, hsa-miR-561-5p, hsa-miR-562, hsa-miR-563, hsa-miR-567, hsa-miR-5680, hsa-miR-5681a, hsa-miR-5682, hsa-miR-5683, hsa-miR-5685, hsa-miR-5689, hsa-miR-5691, hsa-miR-5692a, hsa-miR-5692b, hsa-miR-5692c, hsa-miR-5693, hsa-miR-5694, hsa-miR-5696, hsa-miR-5697, hsa-miR-5698, hsa-miR-5699-5p, hsa-miR-570-3p, hsa-miR-570-5p,
hsa-miR-5701, hsa-miR-5702, hsa-miR-5703, hsa-miR-5706, hsa-miR-572, hsa-miR-573, hsa-miR-5739, hsa-miR-574-3p, hsa-miR-574-5p, hsa-miR-576-3p, hsa-miR-576-5p, hsa-miR-577, hsa-miR-578, hsa-miR-5787, hsa-miR-580-3p, hsa-miR-581, hsa-miR-582-5p, hsa-miR-583, hsa-miR-584-3p, hsa-miR-586, hsa-miR-588, hsa-miR-589-3p, hsa-miR-590-3p, hsa-miR-590-5p, hsa-miR-591,
hsa-miR-593-3p, hsa-miR-593-5p, hsa-miR-597-3p, hsa-miR-599, hsa-miR-603, hsa-miR-606, hsa-miR-6069, hsa-miR-607, hsa-miR-6071, hsa-miR-6074, hsa-miR-6077, hsa-miR-608, hsa-miR-6083, hsa-miR-6086, hsa-miR-6088, hsa-miR-6089, hsa-miR-610, hsa-miR-6124, hsa-miR-6127, hsa-miR-6129, hsa-miR-613, hsa-miR-6130, hsa-miR-6131, hsa-miR-6132, hsa-miR-6133,
hsa-miR-615-3p, hsa-miR-615-5p, hsa-miR-616-3p, hsa-miR-616-5p, hsa-miR-6165, hsa-miR-619-3p, hsa-miR-619-5p, hsa-miR-621, hsa-miR-622, hsa-miR-624-5p, hsa-miR-625-5p, hsa-miR-631, hsa-miR-633, hsa-miR-635, hsa-miR-637, hsa-miR-638, hsa-miR-639, hsa-miR-640, hsa-miR-641, hsa-miR-642a-3p, hsa-miR-642b-3p, hsa-miR-644a, hsa-miR-645, hsa-miR-646, hsa-miR-649,
hsa-miR-6499-3p, hsa-miR-650, hsa-miR-6500-3p, hsa-miR-6500-5p, hsa-miR-6501-3p, hsa-miR-6501-5p, hsa-miR-6503-5p, hsa-miR-6504-3p, hsa-miR-6505-5p, hsa-miR-6506-5p, hsa-miR-6507-3p, hsa-miR-6508-3p, hsa-miR-6509-5p, hsa-miR-651-3p, hsa-miR-6511a-5p, hsa-miR-6512-3p, hsa-miR-6515-3p, hsa-miR-653-3p, hsa-miR-654-3p, hsa-miR-655-5p, hsa-miR-656-3p, hsa-miR-657, hsa-miR-660-5p, hsa-miR-661, hsa-miR-663a,
hsa-miR-663b, hsa-miR-664b-5p, hsa-miR-665, hsa-miR-668-3p, hsa-miR-668-5p, hsa-miR-670-3p, hsa-miR-670-5p, hsa-miR-6716-3p, hsa-miR-6719-3p, hsa-miR-6720-5p, hsa-miR-6721-5p, hsa-miR-6722-3p, hsa-miR-6727-3p, hsa-miR-6730-3p, hsa-miR-6732-3p, hsa-miR-6732-5p, hsa-miR-6733-5p, hsa-miR-6734-3p, hsa-miR-6734-5p, hsa-miR-6735-3p, hsa-miR-6735-5p, hsa-miR-6737-5p, hsa-miR-6738-5p, hsa-miR-6739-5p, hsa-miR-6740-5p,
hsa-miR-6741-3p, hsa-miR-6743-5p, hsa-miR-6744-5p, hsa-miR-6747-3p, hsa-miR-6747-5p, hsa-miR-6748-3p, hsa-miR-6749-5p, hsa-miR-6751-3p, hsa-miR-6752-3p, hsa-miR-6752-5p, hsa-miR-6753-3p, hsa-miR-6753-5p, hsa-miR-6754-5p, hsa-miR-6757-3p, hsa-miR-6758-5p, hsa-miR-6759-5p, hsa-miR-676-5p, hsa-miR-6760-5p, hsa-miR-6761-5p, hsa-miR-6763-5p, hsa-miR-6764-3p, hsa-miR-6764-5p, hsa-miR-6765-3p, hsa-miR-6765-5p, hsa-miR-6768-5p,
hsa-miR-6770-5p, hsa-miR-6772-3p, hsa-miR-6773-3p, hsa-miR-6774-5p, hsa-miR-6778-3p, hsa-miR-6778-5p, hsa-miR-6779-3p, hsa-miR-6779-5p, hsa-miR-6780a-3p, hsa-miR-6780a-5p, hsa-miR-6780b-5p, hsa-miR-6781-3p, hsa-miR-6782-3p, hsa-miR-6783-5p, hsa-miR-6785-5p, hsa-miR-6787-5p, hsa-miR-6790-3p, hsa-miR-6790-5p, hsa-miR-6791-3p, hsa-miR-6792-3p, hsa-miR-6792-5p, hsa-miR-6793-3p, hsa-miR-6794-5p, hsa-miR-6795-5p, hsa-miR-6796-5p,
hsa-miR-6797-5p, hsa-miR-6798-5p, hsa-miR-6799-5p, hsa-miR-6800-5p, hsa-miR-6801-3p, hsa-miR-6801-5p, hsa-miR-6802-5p, hsa-miR-6803-3p, hsa-miR-6804-3p, hsa-miR-6804-5p, hsa-miR-6805-3p, hsa-miR-6805-5p, hsa-miR-6807-3p, hsa-miR-6807-5p, hsa-miR-6808-5p, hsa-miR-6809-3p, hsa-miR-6810-3p, hsa-miR-6812-5p, hsa-miR-6815-5p, hsa-miR-6816-5p, hsa-miR-6818-5p, hsa-miR-6819-3p, hsa-miR-6819-5p, hsa-miR-6820-3p, hsa-miR-6821-3p,
hsa-miR-6823-3p, hsa-miR-6824-3p, hsa-miR-6825-5p, hsa-miR-6827-3p, hsa-miR-6827-5p, hsa-miR-6828-3p, hsa-miR-6828-5p, hsa-miR-6829-3p, hsa-miR-6829-5p, hsa-miR-6831-5p, hsa-miR-6832-3p, hsa-miR-6832-5p, hsa-miR-6833-3p, hsa-miR-6833-5p, hsa-miR-6835-3p, hsa-miR-6836-5p, hsa-miR-6837-5p, hsa-miR-6838-5p, hsa-miR-6839-5p, hsa-miR-6840-3p, hsa-miR-6841-5p, hsa-miR-6842-5p, hsa-miR-6843-3p, hsa-miR-6845-3p, hsa-miR-6846-5p,
hsa-miR-6847-5p, hsa-miR-6848-3p, hsa-miR-6848-5p, hsa-miR-6849-3p, hsa-miR-6851-5p, hsa-miR-6854-5p, hsa-miR-6855-5p, hsa-miR-6856-3p, hsa-miR-6856-5p, hsa-miR-6858-5p, hsa-miR-6859-5p, hsa-miR-6864-3p, hsa-miR-6865-5p, hsa-miR-6866-5p, hsa-miR-6867-5p, hsa-miR-6868-3p, hsa-miR-6868-5p, hsa-miR-6870-5p, hsa-miR-6871-3p, hsa-miR-6871-5p, hsa-miR-6872-3p, hsa-miR-6873-5p, hsa-miR-6874-5p, hsa-miR-6875-5p, hsa-miR-6878-3p,
hsa-miR-6878-5p, hsa-miR-6879-5p, hsa-miR-6880-5p, hsa-miR-6881-5p, hsa-miR-6882-3p, hsa-miR-6883-5p, hsa-miR-6884-3p, hsa-miR-6884-5p, hsa-miR-6885-3p, hsa-miR-6885-5p, hsa-miR-6886-3p, hsa-miR-6887-3p, hsa-miR-6887-5p, hsa-miR-6888-3p, hsa-miR-6890-3p, hsa-miR-6891-5p, hsa-miR-6893-3p, hsa-miR-6893-5p, hsa-miR-6894-3p, hsa-miR-6894-5p, hsa-miR-7-5p, hsa-miR-708-5p, hsa-miR-7106-5p, hsa-miR-7107-3p, hsa-miR-7107-5p,
hsa-miR-7109-5p, hsa-miR-711, hsa-miR-7110-5p, hsa-miR-7111-5p, hsa-miR-7112-3p, hsa-miR-7113-3p, hsa-miR-7113-5p, hsa-miR-7151-3p, hsa-miR-7151-5p, hsa-miR-7152-5p, hsa-miR-7154-3p, hsa-miR-7155-5p, hsa-miR-7157-5p, hsa-miR-7158-3p, hsa-miR-7158-5p, hsa-miR-7160-5p, hsa-miR-7162-3p, hsa-miR-744-3p, hsa-miR-744-5p, hsa-miR-758-5p, hsa-miR-759, hsa-miR-761, hsa-miR-762, hsa-miR-764, hsa-miR-765,
hsa-miR-766-3p, hsa-miR-766-5p, hsa-miR-767-3p, hsa-miR-767-5p, hsa-miR-769-3p, hsa-miR-769-5p, hsa-miR-770-5p, hsa-miR-7703, hsa-miR-7704, hsa-miR-7706, hsa-miR-7843-5p, hsa-miR-7845-5p, hsa-miR-7847-3p, hsa-miR-7849-3p, hsa-miR-7852-3p, hsa-miR-7853-5p, hsa-miR-7855-5p, hsa-miR-7974, hsa-miR-7976, hsa-miR-7977, hsa-miR-802, hsa-miR-8052, hsa-miR-8054, hsa-miR-8055, hsa-miR-8057,
hsa-miR-8060, hsa-miR-8063, hsa-miR-8064, hsa-miR-8065, hsa-miR-8066, hsa-miR-8068, hsa-miR-8069, hsa-miR-8071, hsa-miR-8074, hsa-miR-8076, hsa-miR-8078, hsa-miR-8080, hsa-miR-8082, hsa-miR-8083, hsa-miR-8089, hsa-miR-8485, hsa-miR-873-3p, hsa-miR-873-5p, hsa-miR-874-3p, hsa-miR-875-3p, hsa-miR-876-3p, hsa-miR-877-3p, hsa-miR-877-5p, hsa-miR-885-3p, hsa-miR-885-5p,
hsa-miR-888-3p, hsa-miR-888-5p, hsa-miR-889-5p, hsa-miR-890, hsa-miR-891a-3p, hsa-miR-891a-5p, hsa-miR-891b, hsa-miR-892b, hsa-miR-892c-3p, hsa-miR-892c-5p, hsa-miR-9-3p, hsa-miR-9-5p, hsa-miR-922, hsa-miR-92a-1-5p, hsa-miR-92a-2-5p, hsa-miR-92a-3p, hsa-miR-92b-3p, hsa-miR-93-3p, hsa-miR-93-5p, hsa-miR-936, hsa-miR-937-5p, hsa-miR-938, hsa-miR-939-3p, hsa-miR-939-5p, hsa-miR-940,
hsa-miR-941, hsa-miR-942-5p, hsa-miR-944, hsa-miR-95-3p, hsa-miR-9500, hsa-miR-96-3p, hsa-miR-96-5p, hsa-miR-98-3p, hsa-miR-98-5p, hsa-miR-99a-5p

microRNA set: G1/S transition of mitotic cell cycle (GO:0000082)
